g2L
Caenorhabditis elegans, Alliance of Genome Resources curated wild-type expression

Pharyngeal gland cell 2L.

Identifier: WBbt:0004526
Parent terms: is a g2

Genes expressed here (24):
- B0280.7 (uncharacterized protein): (Nematoda Life Stage, in situ reporter) PMID:22759833
- F15D4.5 (CCHC-type domain-containing protein): (Nematoda Life Stage, in situ reporter) PMID:22759833
- gly-15 (Beta-1,3-galactosyl-O-glycosyl-glycoprotein beta-1,6-N-acetylglucosaminyltransferase 3): (Nematoda Life Stage, in situ reporter) PMID:22759833
- hlh-2 (Helix-loop-helix protein hlh-2): (Nematoda Life Stage, immunohistochemistry) PMID:9187144
- inx-11 (Innexin;Innexin-11): (Nematoda Life Stage, in situ reporter) PMID:19621339
- inx-3 (Innexin-3): (Nematoda Life Stage, in situ reporter) PMID:19621339
- inx-7 (Innexin;Innexin-7): (Nematoda Life Stage, in situ reporter) PMID:19621339
- inx-9 (Innexin): (Nematoda Life Stage, in situ reporter) PMID:19621339
- lys-8 (LYSozyme): (Nematoda Life Stage, in situ reporter) PMID:11997343
- nas-12 (Zinc metalloproteinase nas-12): (Nematoda Life Stage, in situ reporter) PMID:22759833
- nlr-1 (Neurexin like receptor 1): (Nematoda Life Stage, in situ reporter) PMID:21055481
- phat-1 (ShKT domain-containing protein): (Nematoda Life Stage, in situ reporter) PMID:22759833
- phat-2 (ShKT domain-containing protein): (Nematoda Life Stage, in situ reporter) PMID:22759833
- phat-3 (ShKT domain-containing protein): (Nematoda Life Stage, in situ reporter) PMID:22759833
- phat-4 (ShKT domain-containing protein): (Nematoda Life Stage, in situ reporter) PMID:22759833
- phat-6 (PHAryngeal gland Toxin-related): (Nematoda Life Stage, in situ reporter) PMID:22759833
- scl-3 (SCP domain-containing protein): (Nematoda Life Stage, in situ reporter) PMID:22759833
- srlf-30 (SXP/RAL-2 family protein Ani s 5-like cation-binding domain-containing protein): (Nematoda Life Stage, in situ reporter) PMID:22759833
- T05B4.13 (ShKT domain-containing protein): (Nematoda Life Stage, in situ reporter) PMID:22759833
- unc-7 (Innexin;Innexin unc-7): (Nematoda Life Stage, in situ reporter) PMID:19621339
- wrt-3 (Warthog protein 3): (Nematoda Life Stage, in situ reporter) PMID:22759833
- Y110A2AL.2 (CC domain-containing protein): (Nematoda Life Stage, RNA in situ) PMID:22759833
- Y76B12C.3 (Selenoprotein F;Selenoprotein F/M domain-containing protein): (Nematoda Life Stage, in situ reporter) PMID:22759833
- Y8A9A.2 (Flo11 domain-containing protein): (Nematoda Life Stage, in situ reporter) PMID:22759833
